Transcription factor: RORC (RAR related orphan receptor C)
Species: Homo sapiens
Database: ChEA3 tissue library, pancreas
Content: genes co-expressed with the factor in samples of this tissue

Co-expressed genes (300):
LINGO4, HLF, TEF, CAMKK1, MTUS2, RP3-403A15.5, TMEM179, CPLX2, LHFPL4, CAND2, CRY2, TMX4, MPP2, FMN2, DDX24, GPRASP1, VWA7, ANKH, UBXN10, ABCG1, MOAP1, CPEB4, RCAN2, SLC23A2, PPM1L,
CIRBP, ARPP19, IQSEC3, NR1D2, SGSM1, ANKRD6, RUNDC3A, FAM135B, CDS2, STXBP5L, SERINC1, SLC4A10, UBL3, ATP6V0A1, AC010980.2, CLGN, TMCC3, SVOP, ATOSA, USP2, EPM2AIP1, RCAN3, ARHGAP44, SYBU, GDAP1,
SCG3, LDLRAP1, TUNAR, NAT16, TSHZ1, CCDC149, SNX29, INSYN1, PNMA2, PTPRN, KCTD18, SARAF, TERF2IP, RORA, CIPC, GRIA4, SCD5, TTC8, ACP3, GPRASP2, CRMP1, MXRA7, HMGCLL1, KIAA0408, SYT11,
ATRNL1, SCG5, LONRF2, DYNC1I1, SYT13, LMO2, FBXO25, NAP1L2, SUSD4, SCAMP5, KIF13A, CYLD, PAK6, TMEM132D, PARP6, TPD52, BSN, UBE2QL1, PDE8B, RASGEF1B, CPEB3, SYP, CIROZ, SYT7, WDR37,
MAPK8IP1, NAPB, ICA1L, NFASC, DCAF16, SEC24D, RAB21, RAB39B, APBA1, PGBD5, SLC4A8, RNF6, RRAGD, ARHGEF37, EPB41L3, SLC6A6, ELAPOR1, TMEM200A, ARHGEF9, GPRIN1, KIF5C, RETREG1, KCNG3, AMIGO1, RUFY3,
KCNH2, MTMR3, MAP3K2, PFKFB2, ARMCX4, GALNT8, SPTB, AMER3, SOWAHA, NRCAM, MSI2, PCDHB10, MEF2A, TMOD1, AP3B2, NKX6-1, SIAH1, TMEM59, SH3GL2, PCDHB16, MAGI2, ENPP2, DLG2, SEC22C, RAPH1,
PER3, PCDHGA2, PJA2, SNAP91, CACNG5, PDE4DIP, TSPYL2, MACO1, ENTPD3, SYT4, PDZD8, SAR1B, DUSP26, CERKL, PER2, TPPP, WSCD2, APBB1, ABCA5, FUT5, CDH22, CIART, EFCC1, TOX, SLC9D1,
ERLEC1, DNAL1, SECISBP2L, GOLM2, STX12, ZNF639, IDS, TMEM167B, CSRNP1, SLC6A17, NEBL, RASA4, TMF1, ABHD2, SHISAL1, TMEM196, AL049829.1, CTD-2554C21.2, RXRG, SLC25A25, ANKRD34C, GRIA2, UGGT2, ZNF667, DNAJB14,
TRPM3, MYT1, TSNAX, HOOK1, MYO3A, SLC7A8, MEIS2, PTPRN2, GNG2, SLC25A46, CDK5R1, HS6ST3, MCPH1, KCNMA1, DOCK3, LGI3, NR3C2, ABAT, RPS6KL1, SURF4, RNF180, DNAH5, NDRG4, SYT5, SNAP25,
ANXA7, CTNNA2, PCSK2, DIP2C, ACACB, SLC8A2, EAF1, TRIM9, BTBD3, SLC2A13, DNAJB9, MYT1L, DDHD2, CALM1, BPNT2, ZNF25, SGK3, PLCL2, TMEM178B, GNG4, SERTAD4BP, NAP1L3, SSTR3, SAMD8, FBXW4,
RGS22, ENPP4, NEXMIF, PCDHB4, RNF103, PLEKHM3, HCN4, SLC30A9, MFSD6, NRXN1, MR1, TMEM150C, LRIG1, TMOD2, PALS2, ZZEF1, SCG2, UNC80, MAPRE3, SLC71A1, OTOGL, PARM1, MYO1D, CACNA1B, PEG3,
GPAT4, ECPAS, ITM2B, ZNF24, OPRD1, OLFM1, SCAMP1, TBC1D4, TSPYL5, ZNF555, GTF2IRD2B, CPE, SETBP1, ERO1B, HAPLN4, RGPD6, PCDH17, RASGRF1, TXNDC11, PLPP5, B3GNT9, LZTFL1, ZCCHC18, TCAF2, IL6R
